Organism: Gallus gallus
Source: Gene Ontology annotations
Aspect: biological process
Evidence codes: IEA electronic annotation; ISS sequence or structural similarity

Genes annotated directly (2):
- METTL16 (methyltransferase like 16): involved in, IEA; ISS
- METTL4 (methyltransferase like 4): involved in, IEA

GO term: snRNA (adenine-N6)-methylation
The posttranscriptional N6-methylation of an adenine residue in an snRNA molecule.
Identifier: GO:0120049
Parent terms: is a snRNA modification
